Organism: Rattus norvegicus
Source: Alliance of Genome Resources disease annotations
Evidence codes: IEA electronic annotation

Associated genes (1):
- Nono (non-POU domain containing, octamer-binding): implicated via orthology, IEA based on NONO (Hsa)

Disease: syndromic X-linked intellectual disability 34
A syndromic X-linked intellectual disability characterized by delayed psychomotor development, intellectual disability, impaired speech, dysmorphic facial features, and mild structural brain abnormalities, including thickening of the corpus callosum that has material basis in mutation in the NONO gene on chromosome Xq13.
Identifier: DOID:0060817
Synonyms: macrocephaly-intellectual disability-left ventricular non compaction syndrome; MENTAL RETARDATION, X-LINKED, SYNDROMIC, MIRCSOF-LANGOUET TYPE; MRXS34; MRXSML; syndromic X-linked intellectual developmental disorder 34; syndromic X-linked mental retardation 34
Parent terms: is a syndromic X-linked intellectual disability
